Gene set: Type II lissencephaly (HP:0007260)
Species: Homo sapiens
Database: Enrichr library Human Phenotype Ontology
Set type: genes associated with a phenotype
Resource: http://www.human-phenotype-ontology.org/

Genes (11):
- POMT2 (protein O-mannosyltransferase 2)
- B3GALNT2 (beta-1,3-N-acetylgalactosaminyltransferase 2)
- FKTN (fukutin)
- POMT1 (protein O-mannosyltransferase 1)
- CRPPA (CDP-L-ribitol pyrophosphorylase A)
- B3GNT1
- FKRP (fukutin related protein)
- POMGNT1 (protein O-linked mannose N-acetylglucosaminyltransferase 1 (beta 1,2-))
- POMGNT2 (protein O-linked mannose N-acetylglucosaminyltransferase 2 (beta 1,4-))
- LARGE1 (LARGE xylosyl- and glucuronyltransferase 1)
- RXYLT1 (ribitol xylosyltransferase 1)
